transcription cis-regulatory region binding
Aspergillus nidulans FGSC A4, Gene Ontology annotations

Binding to a specific sequence of DNA that is part of a regulatory region that controls transcription of that section of the DNA. The transcribed region might be described as a gene, cistron, or operon.

Identifier: GO:0000976
Synonyms: transcription regulatory region sequence-specific DNA binding
Parent terms: is a transcription regulatory region nucleic acid binding; is a sequence-specific double-stranded DNA binding
Child terms with annotated genes: RNA polymerase II transcription regulatory region sequence-specific DNA binding (115); cis-regulatory region sequence-specific DNA binding (113); RNA polymerase III transcription regulatory region sequence-specific DNA binding (3); mitochondrial promoter sequence-specific DNA binding (1); core promoter sequence-specific DNA binding (6); RNA polymerase I transcription regulatory region sequence-specific DNA binding (4)
Aspect: molecular function
Evidence codes: IBA biological aspect of ancestor; IEA electronic annotation

Genes annotated directly (2):
- ANIA_00802 (phosphatidate phosphatase PAH1): enables, IEA
- napA: enables, IEA

Genes annotated directly: enables, IBA (56):
ANIA_09141 ANIA_05259 ANIA_09399 ANIA_05279 ANIA_01649 ANIA_01114 ANIA_01494 ANIA_08938 ANIA_06684 ANIA_09147 ANIA_02905 ANIA_06759 ANIA_10300 ANIA_09293 ANIA_05390 ANIA_03502 ANIA_03868 ANIA_05070 ANIA_03300 nsdD ANIA_03693 ANIA_03533 ANIA_01599 ANIA_02956 ANIA_08431
ANIA_08129 ANIA_07596 ANIA_09395 ANIA_05420 ANIA_06790 ANIA_06392 ANIA_01829 ANIA_08088 ANIA_10262 ANIA_05775 ANIA_08916 ANIA_10059 ANIA_04618 ANIA_03075 ANIA_05691 ANIA_07190 ANIA_08469 ANIA_01028 ANIA_04486 ANIA_06837 lreB ANIA_05412 ANIA_02957 ANIA_08753 ANIA_04744
ANIA_02652 ANIA_00202 ANIA_08778 ANIA_05924 ANIA_00680 ANIA_05870

Genes annotated directly: enables, IBA; IEA (6):
ANIA_04900, ANIA_08772, flbB, hapX, kapC, rsmA

Further genes annotated to more specific terms (128):
ANIA_00333 ANIA_06715 htz1 ANIA_11212 sebA ANIA_00885 ANIA_04861 ANIA_02933 ANIA_10334 ANIA_05003 atfA ANIA_08357 ANIA_10679 ANIA_07332 ANIA_11118 ANIA_11112 abaA areA ANIA_06575 ANIA_02718 ANIA_01298 creA ANIA_01254 ANIA_06998 znfA
ANIA_08735 ANIA_08391 ANIA_06295 ANIA_01997 ANIA_08092 ANIA_03154 atfB ANIA_04013 ANIA_03549 ANIA_06832 ANIA_05966 ANIA_07609 ANIA_10543 ANIA_10501 ANIA_08663 ANIA_02270 ANIA_02296 ANIA_00486 ANIA_00816 ANIA_06430 ANIA_08035 ANIA_02854 ANIA_10132 ANIA_04785 ace1
ANIA_03637 ANIA_03050 ANIA_08858 ANIA_06221 ANIA_01962 mac1 srrA ANIA_03217 ANIA_05431 acuK ANIA_07170 basR ANIA_04949 ANIA_07661 ANIA_04521 ANIA_02020 apdR crzA ANIA_09328 ANIA_00360 ANIA_03116 ANIA_09538 ANIA_02811 ANIA_05218 ANIA_11003
ANIA_01842 ANIA_11793 ANIA_01518 ANIA_04878 hapE ANIA_00825 ANIA_01812 ANIA_01820 ANIA_04263 ANIA_08111 acuM ANIA_01265 ANIA_06733 ANIA_06503 ANIA_05921 brlA amdX ANIA_03369 ANIA_04720 nctA ANIA_07118 ANIA_07580 ANIA_05405 ANIA_03667 asqA
ANIA_06446 toa2 ace2 nctB MAT2 flbD ANIA_05583 ANIA_03761 ANIA_08377 ANIA_06396 ANIA_04343 ANIA_03269 ANIA_02009 ANIA_05118 sreA ANIA_08643 ANIA_05476 rlmA ANIA_04527 cpcA ANIA_04361 ANIA_02553 ANIA_08271 ANIA_01924 hxnR
ANIA_01641 ANIA_05659 ANIA_09047
